Set: Protein-tyrosine/Dual specificity phosphatase
Species: Homo sapiens
Database: Harmonizome dataset InterPro Predicted Protein Domain Annotations
Link: https://www.ebi.ac.uk/interpro/entry/IPR000387
Set type: protein domain
Association: protein-protein domain associations by sequence similarity to domain signatures
Measurement: association by computational motif search

Genes (79):
DUSP7, PTPRN, PTPRF, STYXL2, PTPN3, PTPN23, PTPRU, MTMR1, DUSP3, PTPRK, PTP4A1, DUSP18, PTPN5, PTP4A3, MTMR7, DUSP9, PTPN20, DUSP8, DUSP19, PTPRS, PTP4A2, SSH3, PTPRT, DUSP14, DUSP23,
PTPN6, DUSP26, DUSP28, MTM1, PTPRD, PTPRO, MTMR2, MTMR4, SSH2, DUSP21, PTPRC, PTPRZ1, DUSP5, DUSP2, PTPN1, DUSP12, PTPMT1, DUSP22, STYX, PTPN21, PTPN18, PTPRJ, RNGTT, CDC14A, SSH1,
PTPRB, DUSP16, DUSP4, PTPRE, CDKN3, DUSP29, DUSP15, PTPN11, PTPDC1, DUSP10, CDC14B, DUSP11, PTPN4, PTPN13, PTPN2, PTPRM, PTPRA, PTPN7, PTPRR, PTPN14, DUSP13B, PTPN12, PTPN22, DUSP1, PTPN9,
EPM2A, DUSP6, PTPRN2, PTPRG
